Organism: Homo sapiens
Source: Enrichr library Rare Diseases GeneRIF Gene Lists
Set type: genes associated with a disease
Resource: https://www.ncbi.nlm.nih.gov/gene/about-generif

Genes (37):
- SMPD1 (sphingomyelin phosphodiesterase 1)
- PHKA1 (phosphorylase kinase regulatory subunit alpha 1)
- IGF1 (insulin like growth factor 1)
- PRKAG2 (protein kinase AMP-activated non-catalytic subunit gamma 2)
- UGT1A1 (UDP glucuronosyltransferase family 1 member A1)
- MIR130B (microRNA 130b)
- PPARGC1A (PPARG coactivator 1 alpha)
- G6PC1 (glucose-6-phosphatase catalytic subunit 1)
- PYGM (glycogen phosphorylase, muscle associated)
- ACE (angiotensin I converting enzyme)
- GAA (alpha glucosidase)
- ACTN3 (actinin alpha 3)
- IDUA (alpha-L-iduronidase)
- LAMP2 (lysosome associated membrane protein 2)
- MSTN (myostatin)
- GBA1 (glucosylceramidase beta 1)
- PGM1 (phosphoglucomutase 1)
- CXCL2 (C-X-C motif chemokine ligand 2)
- GBE1 (1,4-alpha-glucan branching enzyme 1)
- CXCL8 (C-X-C motif chemokine ligand 8)
- G6PC3 (glucose-6-phosphatase catalytic subunit 3)
- SLC2A4 (solute carrier family 2 member 4)
- RBCK1 (RANBP2-type and C3HC4-type zinc finger containing 1)
- AGL (amylo-alpha-1,6-glucosidase and 4-alpha-glucanotransferase)
- SLC16A4 (solute carrier family 16 member 4)
- GYG2 (glycogenin 2)
- GALC (galactosylceramidase)
- AMPD1 (adenosine monophosphate deaminase 1)
- PIK3R4 (phosphoinositide-3-kinase regulatory subunit 4)
- G6PD (glucose-6-phosphate dehydrogenase)
- KDM1A (lysine demethylase 1A)
- GLA (galactosidase alpha)
- SLC37A4 (solute carrier family 37 member 4)
- PHKA2 (phosphorylase kinase regulatory subunit alpha 2)
- FBP1 (fructose-bisphosphatase 1)
- MFRP (membrane frizzled-related protein)
- TFEB (transcription factor EB)

Gene set: Glycogen storage disease 8
